Organism: Homo sapiens
Source: GTRD 20.06 (part 4 of 13)
Method: at least one ChIP-seq meta-cluster of the factor in the promoter, -1000 to +100 bp from the transcription start site

Bound genes, continued:
ENSG00000180610 ENSG00000180867 ENSG00000181097 ENSG00000181101 ENSG00000181135 ENSG00000181222 ENSG00000181227 ENSG00000181355 ENSG00000181741 ENSG00000182057 ENSG00000182109 ENSG00000182257 ENSG00000182347 ENSG00000182621 ENSG00000182625 ENSG00000182814 ENSG00000182912 ENSG00000182921 ENSG00000183055 ENSG00000183239 ENSG00000183308 ENSG00000183432 ENSG00000183514 ENSG00000183663 ENSG00000183674
ENSG00000184012 ENSG00000184068 ENSG00000184220 ENSG00000184414 ENSG00000184523 ENSG00000185031 ENSG00000185041 ENSG00000185168 ENSG00000185275 ENSG00000185319 ENSG00000185960 ENSG00000186047 ENSG00000186076 ENSG00000186152 ENSG00000186184 ENSG00000186301 ENSG00000186369 ENSG00000186448 ENSG00000186676 ENSG00000186743 ENSG00000186854 ENSG00000187172 ENSG00000187472 ENSG00000187534 ENSG00000187653
ENSG00000187695 ENSG00000187762 ENSG00000187812 ENSG00000188002 ENSG00000188185 ENSG00000188223 ENSG00000188280 ENSG00000188365 ENSG00000188399 ENSG00000188459 ENSG00000188460 ENSG00000188646 ENSG00000188828 ENSG00000188831 ENSG00000188850 ENSG00000188985 ENSG00000189089 ENSG00000189348 ENSG00000196096 ENSG00000196114 ENSG00000196295 ENSG00000196301 ENSG00000196433 ENSG00000196593 ENSG00000196605
ENSG00000196741 ENSG00000196826 ENSG00000196951 ENSG00000197099 ENSG00000197182 ENSG00000197185 ENSG00000197214 ENSG00000197364 ENSG00000197376 ENSG00000197445 ENSG00000197536 ENSG00000197582 ENSG00000197670 ENSG00000197692 ENSG00000197794 ENSG00000197912 ENSG00000197943 ENSG00000197991 ENSG00000198106 ENSG00000198211 ENSG00000198526 ENSG00000198738 ENSG00000198788 ENSG00000198948 ENSG00000199218
ENSG00000199319 ENSG00000199415 ENSG00000199523 ENSG00000199622 ENSG00000199640 ENSG00000199691 ENSG00000199730 ENSG00000199815 ENSG00000199883 ENSG00000199906 ENSG00000199927 ENSG00000199975 ENSG00000200084 ENSG00000200091 ENSG00000200304 ENSG00000200379 ENSG00000200649 ENSG00000200890 ENSG00000200895 ENSG00000200966 ENSG00000201010 ENSG00000201078 ENSG00000201308 ENSG00000201428 ENSG00000201533
ENSG00000201581 ENSG00000201600 ENSG00000201628 ENSG00000201931 ENSG00000202093 ENSG00000202360 ENSG00000202512 ENSG00000203307 ENSG00000203321 ENSG00000203362 ENSG00000203363 ENSG00000203395 ENSG00000203414 ENSG00000203435 ENSG00000203441 ENSG00000203497 ENSG00000203546 ENSG00000203616 ENSG00000203647 ENSG00000203706 ENSG00000203709 ENSG00000203761 ENSG00000203804 ENSG00000204003 ENSG00000204055
ENSG00000204060 ENSG00000204110 ENSG00000204183 ENSG00000204188 ENSG00000204352 ENSG00000204365 ENSG00000204434 ENSG00000204529 ENSG00000204584 ENSG00000204685 ENSG00000204709 ENSG00000204787 ENSG00000204791 ENSG00000204860 ENSG00000204872 ENSG00000204894 ENSG00000204904 ENSG00000205018 ENSG00000205056 ENSG00000205100 ENSG00000205105 ENSG00000205414 ENSG00000205464 ENSG00000205488 ENSG00000205534
ENSG00000205579 ENSG00000205622 ENSG00000205682 ENSG00000205716 ENSG00000205754 ENSG00000205794 ENSG00000205822 ENSG00000205879 ENSG00000205955 ENSG00000206090 ENSG00000206120 ENSG00000206145 ENSG00000206168 ENSG00000206417 ENSG00000206702 ENSG00000206828 ENSG00000207922 ENSG00000211674 ENSG00000211676 ENSG00000211678 ENSG00000211808 ENSG00000211829 ENSG00000212051 ENSG00000212127 ENSG00000212371
ENSG00000212541 ENSG00000212555 ENSG00000212743 ENSG00000212769 ENSG00000212789 ENSG00000212961 ENSG00000212978 ENSG00000213003 ENSG00000213016 ENSG00000213018 ENSG00000213025 ENSG00000213028 ENSG00000213036 ENSG00000213050 ENSG00000213063 ENSG00000213067 ENSG00000213073 ENSG00000213078 ENSG00000213080 ENSG00000213087 ENSG00000213104 ENSG00000213126 ENSG00000213133 ENSG00000213137 ENSG00000213148
ENSG00000213149 ENSG00000213150 ENSG00000213153 ENSG00000213157 ENSG00000213159 ENSG00000213160 ENSG00000213170 ENSG00000213172 ENSG00000213174 ENSG00000213177 ENSG00000213184 ENSG00000213189 ENSG00000213197 ENSG00000213201 ENSG00000213204 ENSG00000213205 ENSG00000213209 ENSG00000213210 ENSG00000213216 ENSG00000213228 ENSG00000213232 ENSG00000213234 ENSG00000213239 ENSG00000213247 ENSG00000213250
ENSG00000213277 ENSG00000213279 ENSG00000213295 ENSG00000213297 ENSG00000213310 ENSG00000213328 ENSG00000213332 ENSG00000213362 ENSG00000213368 ENSG00000213383 ENSG00000213386 ENSG00000213391 ENSG00000213409 ENSG00000213411 ENSG00000213438 ENSG00000213443 ENSG00000213453 ENSG00000213461 ENSG00000213483 ENSG00000213486 ENSG00000213498 ENSG00000213514 ENSG00000213522 ENSG00000213525 ENSG00000213526
ENSG00000213530 ENSG00000213536 ENSG00000213539 ENSG00000213549 ENSG00000213560 ENSG00000213561 ENSG00000213568 ENSG00000213579 ENSG00000213587 ENSG00000213594 ENSG00000213601 ENSG00000213604 ENSG00000213606 ENSG00000213612 ENSG00000213620 ENSG00000213630 ENSG00000213645 ENSG00000213650 ENSG00000213655 ENSG00000213697 ENSG00000213703 ENSG00000213707 ENSG00000213711 ENSG00000213713 ENSG00000213721
ENSG00000213730 ENSG00000213735 ENSG00000213740 ENSG00000213761 ENSG00000213763 ENSG00000213778 ENSG00000213785 ENSG00000213786 ENSG00000213790 ENSG00000213866 ENSG00000213871 ENSG00000213885 ENSG00000213888 ENSG00000213904 ENSG00000213926 ENSG00000213959 ENSG00000213964 ENSG00000213976 ENSG00000213981 ENSG00000213985 ENSG00000213987 ENSG00000214003 ENSG00000214020 ENSG00000214035 ENSG00000214041
ENSG00000214077 ENSG00000214106 ENSG00000214121 ENSG00000214125 ENSG00000214132 ENSG00000214145 ENSG00000214189 ENSG00000214200 ENSG00000214222 ENSG00000214223 ENSG00000214244 ENSG00000214264 ENSG00000214265 ENSG00000214269 ENSG00000214281 ENSG00000214283 ENSG00000214288 ENSG00000214289 ENSG00000214301 ENSG00000214347 ENSG00000214369 ENSG00000214433 ENSG00000214439 ENSG00000214455 ENSG00000214465
ENSG00000214533 ENSG00000214534 ENSG00000214546 ENSG00000214552 ENSG00000214559 ENSG00000214584 ENSG00000214646 ENSG00000214657 ENSG00000214695 ENSG00000214743 ENSG00000214759 ENSG00000214772 ENSG00000214796 ENSG00000214807 ENSG00000214812 ENSG00000214821 ENSG00000214823 ENSG00000214825 ENSG00000214826 ENSG00000214843 ENSG00000214867 ENSG00000214869 ENSG00000214875 ENSG00000214890 ENSG00000214900
ENSG00000214904 ENSG00000214975 ENSG00000215002 ENSG00000215004 ENSG00000215006 ENSG00000215023 ENSG00000215034 ENSG00000215049 ENSG00000215067 ENSG00000215086 ENSG00000215094 ENSG00000215105 ENSG00000215110 ENSG00000215120 ENSG00000215154 ENSG00000215156 ENSG00000215158 ENSG00000215165 ENSG00000215177 ENSG00000215197 ENSG00000215223 ENSG00000215237 ENSG00000215283 ENSG00000215296 ENSG00000215304
ENSG00000215311 ENSG00000215317 ENSG00000215326 ENSG00000215349 ENSG00000215368 ENSG00000215380 ENSG00000215399 ENSG00000215440 ENSG00000215447 ENSG00000215448 ENSG00000215452 ENSG00000215464 ENSG00000215467 ENSG00000215477 ENSG00000215478 ENSG00000215482 ENSG00000215483 ENSG00000215486 ENSG00000215492 ENSG00000215493 ENSG00000215512 ENSG00000215515 ENSG00000215546 ENSG00000215572 ENSG00000215790
ENSG00000215800 ENSG00000215802 ENSG00000215838 ENSG00000215840 ENSG00000215878 ENSG00000215900 ENSG00000215905 ENSG00000215909 ENSG00000216307 ENSG00000216324 ENSG00000216347 ENSG00000216364 ENSG00000216378 ENSG00000216425 ENSG00000216439 ENSG00000216475 ENSG00000216519 ENSG00000216523 ENSG00000216560 ENSG00000216621 ENSG00000216624 ENSG00000216657 ENSG00000216663 ENSG00000216687 ENSG00000216710
ENSG00000216775 ENSG00000216802 ENSG00000216813 ENSG00000216835 ENSG00000216938 ENSG00000217004 ENSG00000217027 ENSG00000217041 ENSG00000217078 ENSG00000217094 ENSG00000217120 ENSG00000217178 ENSG00000217195 ENSG00000217241 ENSG00000217268 ENSG00000217314 ENSG00000217330 ENSG00000217331 ENSG00000217372 ENSG00000217408 ENSG00000217416 ENSG00000217447 ENSG00000217488 ENSG00000217495 ENSG00000217527
ENSG00000217539 ENSG00000217612 ENSG00000217643 ENSG00000217746 ENSG00000217783 ENSG00000217786 ENSG00000217801 ENSG00000217805 ENSG00000217824 ENSG00000217862 ENSG00000217950 ENSG00000218018 ENSG00000218027 ENSG00000218029 ENSG00000218048 ENSG00000218069 ENSG00000218073 ENSG00000218175 ENSG00000218180 ENSG00000218226 ENSG00000218274 ENSG00000218283 ENSG00000218300 ENSG00000218313 ENSG00000218363
ENSG00000218428 ENSG00000218459 ENSG00000218574 ENSG00000218586 ENSG00000218676 ENSG00000218698 ENSG00000218732 ENSG00000218748 ENSG00000218757 ENSG00000218772 ENSG00000218792 ENSG00000218793 ENSG00000218803 ENSG00000218868 ENSG00000218890 ENSG00000218902 ENSG00000218976 ENSG00000218986 ENSG00000218996 ENSG00000219088 ENSG00000219150 ENSG00000219159 ENSG00000219186 ENSG00000219222 ENSG00000219302
ENSG00000219368 ENSG00000219433 ENSG00000219487 ENSG00000219491 ENSG00000219507 ENSG00000219529 ENSG00000219532 ENSG00000219553 ENSG00000219565 ENSG00000219575 ENSG00000219604 ENSG00000219681 ENSG00000219682 ENSG00000219700 ENSG00000219784 ENSG00000219790 ENSG00000219806 ENSG00000219891 ENSG00000219928 ENSG00000219986 ENSG00000219993 ENSG00000220030 ENSG00000220130 ENSG00000220131 ENSG00000220139
ENSG00000220256 ENSG00000220267 ENSG00000220347 ENSG00000220370 ENSG00000220378 ENSG00000220412 ENSG00000220446 ENSG00000220483 ENSG00000220515 ENSG00000220583 ENSG00000220635 ENSG00000220643 ENSG00000220660 ENSG00000220666 ENSG00000220730 ENSG00000220734 ENSG00000220745 ENSG00000220748 ENSG00000220804 ENSG00000220831 ENSG00000220871 ENSG00000220884 ENSG00000221031 ENSG00000221042 ENSG00000221184
ENSG00000221514 ENSG00000221562 ENSG00000221961 ENSG00000221990 ENSG00000222005 ENSG00000222024 ENSG00000222174 ENSG00000222386 ENSG00000222438 ENSG00000222439 ENSG00000222460 ENSG00000222496 ENSG00000222604 ENSG00000222693 ENSG00000222744 ENSG00000222974 ENSG00000223006 ENSG00000223012 ENSG00000223039 ENSG00000223117 ENSG00000223118 ENSG00000223282 ENSG00000223353 ENSG00000223393 ENSG00000223396
ENSG00000223398 ENSG00000223401 ENSG00000223403 ENSG00000223416 ENSG00000223419 ENSG00000223433 ENSG00000223436 ENSG00000223452 ENSG00000223458 ENSG00000223470 ENSG00000223473 ENSG00000223475 ENSG00000223476 ENSG00000223478 ENSG00000223485 ENSG00000223487 ENSG00000223488 ENSG00000223495 ENSG00000223503 ENSG00000223506 ENSG00000223508 ENSG00000223509 ENSG00000223519 ENSG00000223528 ENSG00000223538
ENSG00000223546 ENSG00000223559 ENSG00000223562 ENSG00000223571 ENSG00000223586 ENSG00000223589 ENSG00000223595 ENSG00000223599 ENSG00000223605 ENSG00000223635 ENSG00000223646 ENSG00000223653 ENSG00000223657 ENSG00000223669 ENSG00000223715 ENSG00000223716 ENSG00000223725 ENSG00000223734 ENSG00000223741 ENSG00000223745 ENSG00000223749 ENSG00000223768 ENSG00000223774 ENSG00000223777 ENSG00000223782
ENSG00000223787 ENSG00000223791 ENSG00000223797 ENSG00000223799 ENSG00000223803 ENSG00000223812 ENSG00000223813 ENSG00000223815 ENSG00000223841 ENSG00000223843 ENSG00000223864 ENSG00000223866 ENSG00000223878 ENSG00000223897 ENSG00000223920 ENSG00000223928 ENSG00000223935 ENSG00000223946 ENSG00000223951 ENSG00000223962 ENSG00000223965 ENSG00000223967 ENSG00000223984 ENSG00000223986 ENSG00000224001
ENSG00000224012 ENSG00000224014 ENSG00000224031 ENSG00000224032 ENSG00000224040 ENSG00000224043 ENSG00000224059 ENSG00000224063 ENSG00000224069 ENSG00000224078 ENSG00000224080 ENSG00000224086 ENSG00000224093 ENSG00000224094 ENSG00000224097 ENSG00000224104 ENSG00000224110 ENSG00000224126 ENSG00000224128 ENSG00000224149 ENSG00000224155 ENSG00000224157 ENSG00000224162 ENSG00000224167 ENSG00000224172
ENSG00000224187 ENSG00000224195 ENSG00000224207 ENSG00000224208 ENSG00000224222 ENSG00000224231 ENSG00000224232 ENSG00000224238 ENSG00000224273 ENSG00000224277 ENSG00000224302 ENSG00000224307 ENSG00000224311 ENSG00000224318 ENSG00000224321 ENSG00000224322 ENSG00000224323 ENSG00000224324 ENSG00000224334 ENSG00000224344 ENSG00000224352 ENSG00000224358 ENSG00000224361 ENSG00000224366 ENSG00000224367
ENSG00000224372 ENSG00000224388 ENSG00000224400 ENSG00000224407 ENSG00000224411 ENSG00000224418 ENSG00000224427 ENSG00000224431 ENSG00000224441 ENSG00000224442 ENSG00000224448 ENSG00000224452 ENSG00000224458 ENSG00000224459 ENSG00000224463 ENSG00000224467 ENSG00000224479 ENSG00000224482 ENSG00000224484 ENSG00000224486 ENSG00000224505 ENSG00000224521 ENSG00000224535 ENSG00000224540 ENSG00000224547
ENSG00000224553 ENSG00000224555 ENSG00000224570 ENSG00000224579 ENSG00000224585 ENSG00000224594 ENSG00000224604 ENSG00000224611 ENSG00000224614 ENSG00000224616 ENSG00000224620 ENSG00000224629 ENSG00000224630 ENSG00000224632 ENSG00000224637 ENSG00000224647 ENSG00000224662 ENSG00000224667 ENSG00000224669 ENSG00000224680 ENSG00000224685 ENSG00000224700 ENSG00000224702 ENSG00000224711 ENSG00000224713
ENSG00000224719 ENSG00000224725 ENSG00000224727 ENSG00000224728 ENSG00000224732 ENSG00000224751 ENSG00000224758 ENSG00000224760 ENSG00000224761 ENSG00000224786 ENSG00000224795 ENSG00000224806 ENSG00000224808 ENSG00000224822 ENSG00000224825 ENSG00000224829 ENSG00000224851 ENSG00000224857 ENSG00000224860 ENSG00000224861 ENSG00000224864 ENSG00000224886 ENSG00000224888 ENSG00000224897 ENSG00000224908
ENSG00000224928 ENSG00000224944 ENSG00000224967 ENSG00000224971 ENSG00000224988 ENSG00000225014 ENSG00000225027 ENSG00000225039 ENSG00000225046 ENSG00000225063 ENSG00000225067 ENSG00000225078 ENSG00000225098 ENSG00000225099 ENSG00000225105 ENSG00000225118 ENSG00000225122 ENSG00000225125 ENSG00000225138 ENSG00000225142 ENSG00000225155 ENSG00000225169 ENSG00000225173 ENSG00000225182 ENSG00000225185
ENSG00000225193 ENSG00000225194 ENSG00000225205 ENSG00000225209 ENSG00000225216 ENSG00000225236 ENSG00000225238 ENSG00000225253 ENSG00000225259 ENSG00000225264 ENSG00000225275 ENSG00000225292 ENSG00000225293 ENSG00000225297 ENSG00000225302 ENSG00000225329 ENSG00000225333 ENSG00000225336 ENSG00000225345 ENSG00000225355 ENSG00000225358 ENSG00000225369 ENSG00000225385 ENSG00000225386 ENSG00000225392
ENSG00000225398 ENSG00000225402 ENSG00000225407 ENSG00000225415 ENSG00000225416 ENSG00000225422 ENSG00000225427 ENSG00000225446 ENSG00000225447 ENSG00000225448 ENSG00000225455 ENSG00000225473 ENSG00000225475 ENSG00000225478 ENSG00000225487 ENSG00000225506 ENSG00000225510 ENSG00000225511 ENSG00000225513 ENSG00000225531 ENSG00000225551 ENSG00000225558 ENSG00000225585 ENSG00000225613 ENSG00000225625
ENSG00000225638 ENSG00000225639 ENSG00000225640 ENSG00000225650 ENSG00000225652 ENSG00000225661 ENSG00000225665 ENSG00000225671 ENSG00000225673 ENSG00000225674 ENSG00000225675 ENSG00000225678 ENSG00000225681 ENSG00000225690 ENSG00000225693 ENSG00000225711 ENSG00000225712 ENSG00000225727 ENSG00000225728 ENSG00000225741 ENSG00000225742 ENSG00000225745 ENSG00000225746 ENSG00000225755 ENSG00000225760
ENSG00000225770 ENSG00000225774 ENSG00000225777 ENSG00000225779 ENSG00000225787 ENSG00000225803 ENSG00000225806 ENSG00000225808 ENSG00000225811 ENSG00000225813 ENSG00000225827 ENSG00000225832 ENSG00000225842 ENSG00000225850 ENSG00000225857 ENSG00000225864 ENSG00000225869 ENSG00000225871 ENSG00000225880 ENSG00000225905 ENSG00000225906 ENSG00000225911 ENSG00000225914 ENSG00000225928 ENSG00000225938
ENSG00000225947 ENSG00000225964 ENSG00000225969 ENSG00000225971 ENSG00000225975 ENSG00000225978 ENSG00000225979 ENSG00000225981 ENSG00000225984 ENSG00000225990 ENSG00000225992 ENSG00000226005 ENSG00000226024 ENSG00000226028 ENSG00000226032 ENSG00000226036 ENSG00000226040 ENSG00000226041 ENSG00000226043 ENSG00000226045 ENSG00000226054 ENSG00000226057 ENSG00000226068 ENSG00000226072 ENSG00000226074
ENSG00000226085 ENSG00000226098 ENSG00000226117 ENSG00000226133 ENSG00000226142 ENSG00000226147 ENSG00000226148 ENSG00000226149 ENSG00000226186 ENSG00000226188 ENSG00000226193 ENSG00000226200 ENSG00000226211 ENSG00000226212 ENSG00000226213 ENSG00000226229 ENSG00000226233 ENSG00000226239 ENSG00000226243 ENSG00000226253 ENSG00000226273 ENSG00000226284 ENSG00000226285 ENSG00000226314 ENSG00000226324
ENSG00000226329 ENSG00000226330 ENSG00000226338 ENSG00000226340 ENSG00000226355 ENSG00000226356 ENSG00000226366 ENSG00000226389 ENSG00000226390 ENSG00000226396 ENSG00000226400 ENSG00000226410 ENSG00000226411 ENSG00000226412 ENSG00000226415 ENSG00000226419 ENSG00000226420 ENSG00000226425 ENSG00000226427 ENSG00000226432 ENSG00000226435 ENSG00000226440 ENSG00000226441 ENSG00000226443 ENSG00000226445
ENSG00000226455 ENSG00000226461 ENSG00000226465 ENSG00000226468 ENSG00000226472 ENSG00000226473 ENSG00000226510 ENSG00000226515 ENSG00000226520 ENSG00000226523 ENSG00000226536 ENSG00000226537 ENSG00000226540 ENSG00000226553 ENSG00000226557 ENSG00000226558 ENSG00000226565 ENSG00000226570 ENSG00000226577 ENSG00000226580 ENSG00000226592 ENSG00000226608 ENSG00000226632 ENSG00000226636 ENSG00000226644
ENSG00000226652 ENSG00000226658 ENSG00000226659 ENSG00000226668 ENSG00000226670 ENSG00000226683 ENSG00000226693 ENSG00000226695 ENSG00000226702 ENSG00000226744 ENSG00000226745 ENSG00000226747 ENSG00000226756 ENSG00000226767 ENSG00000226779 ENSG00000226790 ENSG00000226803 ENSG00000226810 ENSG00000226819 ENSG00000226822 ENSG00000226838 ENSG00000226840 ENSG00000226853 ENSG00000226856 ENSG00000226859
ENSG00000226864 ENSG00000226886 ENSG00000226900 ENSG00000226912 ENSG00000226933 ENSG00000226938 ENSG00000226944 ENSG00000226945 ENSG00000226952 ENSG00000226954 ENSG00000226961 ENSG00000226962 ENSG00000226964 ENSG00000226965 ENSG00000226967 ENSG00000226968 ENSG00000226976 ENSG00000226977 ENSG00000226981 ENSG00000226986 ENSG00000226987 ENSG00000227002 ENSG00000227008 ENSG00000227009 ENSG00000227014
ENSG00000227028 ENSG00000227036 ENSG00000227038 ENSG00000227055 ENSG00000227062 ENSG00000227068 ENSG00000227072 ENSG00000227097 ENSG00000227110 ENSG00000227123 ENSG00000227141 ENSG00000227163 ENSG00000227175 ENSG00000227176 ENSG00000227179 ENSG00000227195 ENSG00000227205 ENSG00000227224 ENSG00000227227 ENSG00000227236 ENSG00000227243 ENSG00000227245 ENSG00000227248 ENSG00000227254 ENSG00000227262
ENSG00000227295 ENSG00000227313 ENSG00000227352 ENSG00000227376 ENSG00000227383 ENSG00000227398 ENSG00000227406 ENSG00000227417 ENSG00000227427 ENSG00000227432 ENSG00000227438 ENSG00000227453 ENSG00000227465 ENSG00000227482 ENSG00000227486 ENSG00000227487 ENSG00000227491 ENSG00000227492 ENSG00000227497 ENSG00000227508 ENSG00000227509 ENSG00000227513 ENSG00000227514 ENSG00000227515 ENSG00000227532
ENSG00000227538 ENSG00000227540 ENSG00000227543 ENSG00000227585 ENSG00000227589 ENSG00000227604 ENSG00000227615 ENSG00000227623 ENSG00000227625 ENSG00000227638 ENSG00000227653 ENSG00000227660 ENSG00000227663 ENSG00000227671 ENSG00000227706 ENSG00000227709 ENSG00000227713 ENSG00000227718 ENSG00000227722 ENSG00000227725 ENSG00000227737 ENSG00000227742 ENSG00000227747 ENSG00000227755 ENSG00000227765
ENSG00000227766 ENSG00000227773 ENSG00000227775 ENSG00000227776 ENSG00000227785 ENSG00000227790 ENSG00000227799 ENSG00000227803 ENSG00000227813 ENSG00000227838 ENSG00000227845 ENSG00000227852 ENSG00000227854 ENSG00000227857 ENSG00000227873 ENSG00000227882 ENSG00000227893 ENSG00000227905 ENSG00000227907 ENSG00000227910 ENSG00000227925 ENSG00000227934 ENSG00000227938 ENSG00000227946 ENSG00000227952
ENSG00000227953 ENSG00000227959 ENSG00000227962 ENSG00000228007 ENSG00000228015 ENSG00000228019 ENSG00000228027 ENSG00000228043 ENSG00000228044 ENSG00000228050 ENSG00000228055 ENSG00000228065 ENSG00000228067 ENSG00000228078 ENSG00000228085 ENSG00000228098 ENSG00000228111 ENSG00000228122 ENSG00000228124 ENSG00000228125 ENSG00000228132 ENSG00000228134 ENSG00000228144 ENSG00000228146 ENSG00000228154
ENSG00000228158 ENSG00000228175 ENSG00000228181 ENSG00000228184 ENSG00000228191 ENSG00000228195 ENSG00000228201 ENSG00000228209 ENSG00000228211 ENSG00000228217 ENSG00000228218 ENSG00000228225 ENSG00000228236 ENSG00000228238 ENSG00000228242 ENSG00000228247 ENSG00000228252 ENSG00000228261 ENSG00000228262 ENSG00000228265 ENSG00000228274 ENSG00000228283 ENSG00000228285 ENSG00000228286 ENSG00000228288
ENSG00000228289 ENSG00000228291 ENSG00000228293 ENSG00000228305 ENSG00000228322 ENSG00000228323 ENSG00000228327 ENSG00000228328 ENSG00000228330 ENSG00000228335 ENSG00000228340 ENSG00000228347 ENSG00000228348 ENSG00000228350 ENSG00000228352 ENSG00000228358 ENSG00000228360 ENSG00000228393 ENSG00000228398 ENSG00000228404 ENSG00000228407 ENSG00000228415 ENSG00000228420 ENSG00000228430 ENSG00000228432
ENSG00000228437 ENSG00000228453 ENSG00000228459 ENSG00000228460 ENSG00000228464 ENSG00000228477 ENSG00000228481 ENSG00000228482 ENSG00000228485 ENSG00000228506 ENSG00000228512 ENSG00000228525 ENSG00000228532 ENSG00000228551 ENSG00000228572 ENSG00000228585 ENSG00000228589 ENSG00000228590 ENSG00000228601 ENSG00000228616 ENSG00000228624 ENSG00000228639 ENSG00000228665 ENSG00000228667 ENSG00000228683
ENSG00000228685 ENSG00000228687 ENSG00000228695 ENSG00000228702 ENSG00000228703 ENSG00000228709 ENSG00000228721 ENSG00000228737 ENSG00000228750 ENSG00000228757 ENSG00000228770 ENSG00000228776 ENSG00000228782 ENSG00000228790 ENSG00000228791 ENSG00000228799 ENSG00000228801 ENSG00000228816 ENSG00000228817 ENSG00000228835 ENSG00000228839 ENSG00000228848 ENSG00000228872 ENSG00000228882 ENSG00000228903
ENSG00000228909 ENSG00000228917 ENSG00000228918 ENSG00000228928 ENSG00000228943 ENSG00000228948 ENSG00000228952 ENSG00000228956 ENSG00000228957 ENSG00000228958 ENSG00000228959 ENSG00000228966 ENSG00000228974 ENSG00000228976 ENSG00000228999 ENSG00000229007 ENSG00000229016 ENSG00000229023 ENSG00000229032 ENSG00000229036 ENSG00000229046 ENSG00000229048 ENSG00000229052 ENSG00000229068 ENSG00000229088
ENSG00000229097 ENSG00000229101 ENSG00000229106 ENSG00000229107 ENSG00000229115 ENSG00000229127 ENSG00000229140 ENSG00000229143 ENSG00000229152 ENSG00000229155 ENSG00000229161 ENSG00000229162 ENSG00000229165 ENSG00000229167 ENSG00000229172 ENSG00000229173 ENSG00000229186 ENSG00000229204 ENSG00000229211 ENSG00000229220 ENSG00000229221 ENSG00000229228 ENSG00000229237 ENSG00000229241 ENSG00000229266
ENSG00000229273 ENSG00000229276 ENSG00000229281 ENSG00000229282 ENSG00000229291 ENSG00000229299 ENSG00000229303 ENSG00000229316 ENSG00000229324 ENSG00000229331 ENSG00000229332 ENSG00000229334 ENSG00000229336 ENSG00000229338 ENSG00000229358 ENSG00000229360 ENSG00000229367 ENSG00000229386 ENSG00000229388 ENSG00000229399 ENSG00000229401 ENSG00000229407 ENSG00000229421 ENSG00000229436 ENSG00000229447
ENSG00000229466 ENSG00000229468 ENSG00000229473 ENSG00000229492 ENSG00000229497 ENSG00000229498 ENSG00000229511 ENSG00000229530 ENSG00000229539 ENSG00000229559 ENSG00000229567 ENSG00000229582 ENSG00000229585 ENSG00000229590 ENSG00000229593 ENSG00000229599 ENSG00000229629 ENSG00000229647 ENSG00000229658 ENSG00000229664 ENSG00000229666 ENSG00000229668 ENSG00000229672 ENSG00000229693 ENSG00000229694
ENSG00000229700 ENSG00000229703 ENSG00000229704 ENSG00000229715 ENSG00000229723 ENSG00000229751 ENSG00000229754 ENSG00000229758 ENSG00000229766 ENSG00000229782 ENSG00000229785 ENSG00000229792 ENSG00000229816 ENSG00000229820 ENSG00000229836 ENSG00000229840 ENSG00000229862 ENSG00000229875 ENSG00000229886 ENSG00000229917 ENSG00000229921 ENSG00000229922 ENSG00000229931 ENSG00000229944 ENSG00000229947
ENSG00000229948 ENSG00000229970 ENSG00000229988 ENSG00000229989 ENSG00000229999 ENSG00000230005 ENSG00000230021 ENSG00000230022 ENSG00000230024 ENSG00000230026 ENSG00000230035 ENSG00000230039 ENSG00000230043 ENSG00000230046 ENSG00000230051 ENSG00000230061 ENSG00000230067 ENSG00000230068 ENSG00000230084 ENSG00000230091 ENSG00000230092 ENSG00000230097 ENSG00000230101 ENSG00000230104 ENSG00000230122
ENSG00000230124 ENSG00000230138 ENSG00000230142 ENSG00000230154 ENSG00000230155 ENSG00000230156 ENSG00000230157 ENSG00000230185 ENSG00000230198 ENSG00000230201 ENSG00000230204 ENSG00000230212 ENSG00000230237 ENSG00000230258 ENSG00000230273 ENSG00000230290 ENSG00000230295 ENSG00000230299 ENSG00000230306 ENSG00000230309 ENSG00000230310 ENSG00000230313 ENSG00000230322 ENSG00000230330 ENSG00000230337
ENSG00000230339 ENSG00000230385 ENSG00000230398 ENSG00000230400 ENSG00000230409 ENSG00000230427 ENSG00000230433 ENSG00000230438 ENSG00000230444 ENSG00000230459 ENSG00000230477 ENSG00000230482 ENSG00000230492 ENSG00000230500 ENSG00000230501 ENSG00000230502 ENSG00000230515 ENSG00000230521 ENSG00000230525 ENSG00000230526 ENSG00000230530 ENSG00000230533 ENSG00000230535 ENSG00000230555 ENSG00000230558
ENSG00000230562 ENSG00000230564 ENSG00000230570 ENSG00000230585 ENSG00000230611 ENSG00000230612 ENSG00000230614 ENSG00000230621 ENSG00000230630 ENSG00000230637 ENSG00000230641 ENSG00000230647 ENSG00000230658 ENSG00000230682 ENSG00000230690 ENSG00000230695 ENSG00000230710 ENSG00000230731 ENSG00000230756 ENSG00000230769 ENSG00000230777 ENSG00000230807 ENSG00000230813 ENSG00000230828 ENSG00000230832
ENSG00000230833 ENSG00000230834 ENSG00000230852 ENSG00000230860 ENSG00000230865 ENSG00000230866 ENSG00000230879 ENSG00000230882 ENSG00000230886 ENSG00000230910 ENSG00000230913 ENSG00000230918 ENSG00000230929 ENSG00000230931 ENSG00000230953 ENSG00000230955 ENSG00000230980 ENSG00000230992 ENSG00000230993 ENSG00000231017 ENSG00000231031 ENSG00000231034 ENSG00000231070 ENSG00000231071 ENSG00000231072
ENSG00000231079 ENSG00000231082 ENSG00000231084 ENSG00000231086 ENSG00000231095 ENSG00000231102 ENSG00000231103 ENSG00000231113 ENSG00000231150 ENSG00000231154 ENSG00000231160 ENSG00000231162 ENSG00000231169 ENSG00000231170 ENSG00000231187 ENSG00000231188 ENSG00000231196 ENSG00000231207 ENSG00000231210 ENSG00000231211 ENSG00000231222 ENSG00000231228 ENSG00000231231 ENSG00000231234 ENSG00000231236
ENSG00000231243 ENSG00000231245 ENSG00000231261 ENSG00000231265 ENSG00000231280 ENSG00000231292 ENSG00000231293 ENSG00000231294 ENSG00000231302 ENSG00000231304 ENSG00000231328 ENSG00000231331 ENSG00000231334 ENSG00000231362 ENSG00000231378 ENSG00000231381 ENSG00000231386 ENSG00000231395 ENSG00000231397 ENSG00000231398 ENSG00000231409 ENSG00000231424 ENSG00000231441 ENSG00000231466 ENSG00000231467

Factor: GATA2 (GATA binding protein 2)
